Organism: Homo sapiens
Source: Enrichr library Rummagene signatures
Set type: gene sets mined from supplementary tables of open-access papers
Resource: https://rummagene.com/

Labelled down (11):
BRINP2, EGLN3, MFAP1, PAPPA2, ADAMTS8, COCH, OVGP1, IGFBP4, ITIH5, ADAMTS6, CD209

Gene set: PMC9301135-DataSheet1.xlsx-down Matrisome Genes TF pert-Unnamed 3
Study: PMC9301135
